GO term: neuron cell-cell adhesion
Species: Homo sapiens
Database: Gene Ontology annotations
Description: The attachment of a neuron to another cell via adhesion molecules.
Identifier: GO:0007158
Synonyms: neuron adhesion; neuronal cell adhesion
Parent terms: is a cell-cell adhesion
Aspect: biological process
Evidence codes: IBA biological aspect of ancestor; IDA direct assay; IEA electronic annotation; IMP mutant phenotype; ISS sequence or structural similarity; NAS non-traceable author statement; TAS traceable author statement

Genes annotated directly (18):
- ASTN1 (astrotactin 1): involved in, IBA
- ASTN2 (astrotactin 2): involved in, IBA
- CDK5R1 (cyclin dependent kinase 5 regulatory subunit 1): involved in, ISS; IEA
- CNTN4 (contactin 4): involved in, TAS PMID:14571131
- ICAM5 (intercellular adhesion molecule 5): involved in, ISS; IEA
- ITGAL (integrin subunit alpha L): involved in, IDA PMID:10741396
- ITGB2 (integrin subunit beta 2): involved in, IDA PMID:10741396
- NCAM2 (neural cell adhesion molecule 2): involved in, TAS PMID:9226371
- NINJ2 (ninjurin 2): involved in, TAS PMID:10627596
- NLGN1 (neuroligin 1): involved in, TAS PMID:15797875; NAS PMID:16242404; NAS PMID:25428619; ISS
- NLGN2 (neuroligin 2): involved in, ISS; IEA
- NLGN3 (neuroligin 3): involved in, ISS; IBA
- NLGN4X (neuroligin 4 X-linked): involved in, TAS PMID:18923512
- NLGN4Y (neuroligin 4 Y-linked): involved in, TAS PMID:18923512
- NRXN1 (neurexin 1): involved in, TAS PMID:15797875; NAS PMID:16242404; TAS PMID:18923512; ISS; 1 more
- NRXN2 (neurexin 2): involved in, TAS PMID:18923512; IEA
- NRXN3 (neurexin 3): involved in, TAS PMID:18923512; IEA
- RET (ret proto-oncogene): involved in, IMP (has participant CDH2) PMID:21357690; IEA

Complexes and other annotated entities (2):
- NLGN1(-SSA-SSB) - NRXN1-beta(-SS4) complex: involved in, NAS PMID:16242404
- NLGN1(+SSA+SSB) - NRXN1-beta(-SS4) complex: involved in, NAS PMID:16242404
